# LN235

Organism: Homo sapiens
Source: Harmonizome dataset DepMap CRISPR Gene Dependency
Set type: cell line
Association: gene-cell line associations by sensitivity of cell line to gene knockdown
Measurement: relative cell proliferation

Astrocytoma cell line (Cancer Dependency Map)

Genes (702):
ZNF268, GM2A, ENDOD1, RIBC1, TMEM38B, FYN, LRRC7, RALY, FAM81A, LSMEM1, RIPOR1, SDCCAG8, TRAPPC10, CKMT2, SCN2A, NIPSNAP3A, GARIN1B, AWAT2, GH1, TTC21B, YIPF7, SELENON, ANO9, CCR1, SLK,
SLC41A1, MAPK11, KBTBD13, MAPK13, SYNJ2, PAFAH1B3, SPMIP10, ALDH16A1, HMSD, FAM124A, NCK1, RTL3, OXR1, COL13A1, STYX, HDAC9, ICAM5, GLI3, ILKAP, ADGRG4, USP11, GAMT, CENPB, RAB6B, FN3KRP,
TMEM91, ZBTB14, KRTAP10-8, ZFHX3, CX3CR1, DNASE1L2, ARAF, LCE1D, CMBL, NEU3, OR1F1, PLD1, RXFP3, EFCAB3, ZNF530, QDPR, WWP1, VWCE, EYA1, LMX1A, MCF2L, AGT, ARFIP2, B3GNT9, ASTE1,
SLC22A13, FAM53B, DNAH3, PCDHA3, WIPF2, KCNK17, TMEM31, TTLL9, MCRIP2, GJB2, WDPCP, PHLDA3, CD300LF, FKBP15, SLAIN1, ATP6V1E2, C8B, RBKS, AKT1, MAT1A, OR51A4, NCOA5, GADD45B, TMEM39B, NRG1,
AGTRAP, IDH3B, TBC1D16, RNF207, PRDM16, HPDL, MEGF10, KDR, MTSS2, ZNF491, IVL, SRSF4, SMIM5, CPXM1, EPN3, OLFML2A, LELP1, OR10A5, IRX3, LEPROT, ARHGEF1, NFIX, CYP17A1, SLC4A9, ACTG2,
OR6B1, NR5A1, ANGPTL6, MCU, TNFRSF12A, TPD52, KCNAB1, GP1BB, NLRX1, ATP13A4, KCNA4, TMEM71, CLSTN1, BEAN1, TMEM9, AKR1D1, GIMAP8, PSEN2, RASGEF1B, MAFK, MAIP1, FRG1, DAPK1, SP5, PRM2,
TM4SF5, BIRC7, ZNF565, APOBEC3D, SIX1, RSBN1L, FBXL13, LGALS16, GSG1, GPR174, LHX9, PAK5, CACNA1G, DISP1, TGFBR1, PCGF5, BMP6, PPIL6, EEA1, C21orf140, TREM1, RANBP9, ZKSCAN7, SGTA, DYNLL2,
COL4A4, ATF7, PIK3CB, VASN, ANKRA2, CRLF1, PELI3, CAPN11, CPSF7, ARFIP1, BCAM, FCRL4, CALML4, INPP1, OR2T4, NUDT7, SLC19A2, HRC, TOM1, AP5M1, TMX4, PRAMEF2, TNRC6C, EYA4, LAD1,
USP33, SYNGAP1, OTOL1, ZDHHC23, GPR107, ODAD3, JAM2, GCNT4, CTSV, GGN, DPP4, LMNB1, SCARF2, SPAM1, SLC35E1, TSHZ2, ARHGDIA, CASKIN2, RDX, SZRD1, PNPO, DPP8, TGFBR2, OR2T6, PNPLA1,
HOOK1, HAGHL, NOVA2, OR6Y1, ARRB1, FAM13C, TMEM100, PADI4, IQCC, SPA17, ARFGAP3, C8G, ARHGAP32, CCNE1, OR2L2, KIF13A, GALNT9, CA13, ERO1B, DCXR, SRPX2, CCDC198, ARSD, SYTL1, WNT10B,
EEF1A2, DNAL1, VIPR2, FLG, SOHLH1, ARRDC1, NCOR2, RNLS, TFR2, SPIRE2, F2, OR13J1, SCP2D1, TULP4, ANKK1, LENG9, NXPH2, CYP4F3, E2F1, KRT2, SLC5A5, RALGPS2, SOS2, NEURL4, PRRC2C,
WDR35, GNG5, OR14C36, SLC43A1, UBALD2, TNRC18, BPIFA1, MEGF8, WNT1, EDEM1, C5orf22, NOX3, PDGFRA, SFRP5, STARD8, EGR4, STEAP1, PI16, CCER1, GLYATL3, IFT43, UHRF2, UGT2B11, AP4M1, GPD1,
MT1F, PANK3, AGRN, RBP1, PFKM, CTNNA2, NRN1, DCP1B, RAB37, FKBP5, GLIPR1, ZYX, APH1A, ACADS, ABCA3, ARHGAP25, C5orf52, MICALL1, PSG1, POTEF, S1PR4, IL7R, MARCHF10, RBM45, OR8B2,
STAT3, GNB2, TRIM14, TSPAN13, TUSC2, EPDR1, COX6A2, ADAMTSL2, TMED4, STUM, JPT1, CAMSAP1, GALK1, RFNG, ZNF585A, CORO2A, IFI6, KNG1, GIGYF1, TSPYL4, MYLK2, ZBTB3, ZSWIM8, OR10A7, TRIM65,
CD300C, DCUN1D4, PPP1R1A, PPM1N, ABCD4, SPECC1L, NMUR1, LIPH, C11orf71, NEUROG1, MYO6, B2M, PRSS48, H4C16, FAM185A, TCN1, RUNX1, BRSK2, INHBC, WDR44, GYPE, RABL2B, HSPA12B, GPR62, CELSR3,
SLC46A2, SLC49A4, FAM47C, DLEC1, RIMBP2, OR8U1, ROM1, MFAP4, SNX22, CRIP1, SELE, CXCL12, SPSB4, DHX57, ITGB6, AAAS, PCDHB10, SMYD2, PCSK7, OR13A1, ICA1, CACNB4, NUFIP2, AMN, LIMS2,
CLTCL1, TMEM95, PCMTD1, FBLN1, RHBDL3, MAGEA6, USP13, ZNG1A, BMP10, ZFP57, RHBDF2, TPSD1, MPRIP, IGFALS, CDK5RAP3, FNBP1L, GOLT1A, TWF2, PITX2, FGL1, ASS1, ITPR3, CBFB, PAIP2, COL11A2,
RPS6KA4, SNAP29, TBC1D10A, TSKU, HILPDA, GPA33, RNFT2, SLC2A14, ZNFX1, IGSF3, PDPR, ABCB11, MFSD11, ZNF16, CNN3, PAG1, MXRA8, PRR14, SIGIRR, KIAA1958, EPHB1, TMEM59, TFEC, LILRA5, VSIG2,
DOCK11, QTRT1, C2orf78, APBA1, RAPGEFL1, LRRC73, ATOH1, TUBA8, ADAM19, EGLN1, CRYM, ADCY10, OSBPL3, XKR9, FAM229A, OR2W3, GUCY1B1, BICD2, EGFL7, PTHLH, POC1A, PCGF2, CCR10, SLC2A9, ANAPC13,
DSCC1, GPBP1L1, KLHL34, LLGL1, ABCG5, BIN1, STAT5A, KLK8, C3orf52, CAPSL, REV1, NOTCH2, PCDHAC1, OR51D1, PLXNA4, PAQR8, NKD1, COX8A, LIN28A, EBI3, SRCIN1, PRG3, ABHD17A, MEPE, PGAP6,
TET1, STX2, STOM, DNAJC22, SPINK7, MST1R, EPC2, SOCS3, LRRC8E, ZNF620, LMNA, NEK10, MYO1G, PROP1, RTBDN, MYOT, ERBB4, SLC17A6, TBC1D22B, PGAM4, RAB11FIP2, PRR3, F5, HAGH, ZNF670,
PTH2, TRIQK, C1orf115, GRIA2, FAM181B, NUDT6, SERPINA10, PCDHB5, TMED6, SETD5, ZC3HAV1L, FIBIN, TMCC3, PHLDB3, OR2T10, CARD14, COXFA4L2, PABIR1, KLHL18, BEST1, CSNK1A1L, NFE2L1, POU4F3, TXLNB, CHD1,
MANBAL, SERPINB2, KRTAP29-1, TYMP, SLC17A4, DCHS1, DSP, ELOVL2, SLFNL1, CNEP1R1, NME2, GSC2, H3C1, MGRN1, SFTPA2, HERC5, MINK1, CYBB, MLH1, ZNF713, SPCS1, MMRN2, SELENOW, GRAMD4, TMEM145,
KBTBD4, MYADML2, KCTD2, SULT6B1, KIF3B, PTCHD4, IGFL4, EPS8L3, COX7B2, EVI2A, SLC25A28, ARMH4, LHFPL1, ZNF638, DOLK, NUP35, PPP4R3B, TM4SF1, ZNF579, ANXA8L1, NGLY1, FAM177B, AGTPBP1, SLC6A13, LASP1,
GPR155, ITIH1, OAS2, ERVFRD-1, ZC3H10, NUCB1, FUT5, UNC5CL, RCCD1, DNAJC10, LAPTM5, NAXE, PGRMC1, SYNRG, USP32, MECP2, CD151, TP53INP2, PRKCQ, MAP6, SCRN2, GTSE1, TRIM54, WDR86, SLITRK3,
KLHL10, SLC30A7, MMACHC, ITGB7, MAPKAP1, RIPOR3, HOXB9, MPO, TST, KIF26B, CAST, KLHL11, GIT1, XIRP2, MAST1, TYROBP, SELENOH, ZNF669, GRAMD2A, RIOK3, GORASP2, LRRC42, FXYD5, IL9R, HOXD3,
ACRV1, TJP2, LRRC45, WNT9B, SCIMP, ZNF517, CHTF18, AOPEP, CIMIP1, GPR139, DGUOK, PCYT2, USP15, IL37, MYBL1, OR6V1, MCFD2, CFC1B, WDR62, HERC3, MELK, ANKDD1A, ADAT2, FNDC3B, ACR,
BRD3, IFNA4, ALG10B, RANBP3, BIRC2, HDAC11, SIGLECL1, BTN3A2, TIMP1, SSBP2, ARPC1A, UCN2, ILK, KCNH6, RGS17, SOWAHC, TRMT2A, RBFOX3, PSMB8, BABAM2, SCARF1, NDRG1, CLDN7, HMGXB4, LY6G5B,
AHCYL2, DCBLD1

Link: https://depmap.org/portal/cell_line/ACH-000591
